MP:0001787 pericardial edema
Mus musculus, Enrichr library MGI Mammalian Phenotype 2017

Set type: genes associated with a phenotype

Genes (72):
Tbx2, Ift46, Intu, Mib1, Nup133, Epor, Dync2li1, Dnmt3l, Mrtfb, Ccm2, C2cd3, Rev3l, Cflar, Has2, Tal1, Flrt2, Hira, Aip, Flt4, Itgav, Pkp2, Rad51d, S1pr1, Csnk2a1, Ift57,
Fbxw7, Kdm6a, Wnk1, Map3k7, Abi1, Tbx4, Sox7, Cfl1, Rb1, Adgrg6, Ago2, Mrtfa, Dll4, Tdg, Smo, Rnf7, Tbx3, Nkx2-5, Disp1, Nprl3, Grk2, Fbxl5, Kif3a, Rasip1, Shox2,
Fuz, Notch2, Nodal, Naca, Epo, Bmp10, Numb, Ttn, Por, Foxh1, Mir1a-2, Cxadr, Mapk7, Cdh2, Hhex, Zfpm1, Eng, Myl7, Tcea1, Ube4b, Zfpm2, Kras
